GO term: triplet codon-amino acid adaptor activity
Species: Arabidopsis thaliana
Database: Gene Ontology annotations
Description: The codon binding activity of a tRNA that positions an activated amino acid, mediating its insertion at the correct point in the sequence of a nascent polypeptide chain during protein synthesis.
Identifier: GO:0030533
Parent terms: is a mRNA binding; is a molecular adaptor activity
Aspect: molecular function
Evidence codes: IEA electronic annotation; TAS traceable author statement

Genes annotated directly (11):
- URS0000409697_3702: enables, TAS PMID:8980477
- AT1G33370 (tRNA-Gly): enables, TAS PMID:8980477
- AT2G05315 (tRNA-Phe): enables, IEA
- AT2G07792 (tRNA-Tyr): enables, TAS PMID:8980477; IEA
- AT2G07745 (tRNA-Tyr): enables, TAS PMID:8980477; IEA
- AT1G57410 (tRNA-Tyr): enables, TAS PMID:8980477; IEA
- AT2G34985 (tRNA-Thr): enables, TAS PMID:8980477
- AT1G57290 (tRNA-Tyr): enables, TAS PMID:8980477; IEA
- URS000044BDB3_3702: enables, TAS PMID:8980477; IEA
- URS00006CCCE9_3702: enables, TAS PMID:8980477; IEA
- AT1G57350 (tRNA-Tyr): enables, TAS PMID:8980477; IEA
